# cysteine synthase activity

Organism: Aspergillus nidulans FGSC A4
Source: Gene Ontology annotations
Aspect: molecular function
Evidence codes: EXP inferred from experiment; IBA biological aspect of ancestor; IEA electronic annotation; ISS sequence or structural similarity

Catalysis of the reaction: O3-acetyl-L-serine + hydrogen sulfide = L-cysteine + acetate.

Genes annotated directly (3):
- ANIA_06648 (uncharacterized protein): enables, IBA
- cysB: enables, EXP PMID:17482430; IBA; IEA
- cysF: enables, IEA; ISS

Identifier: GO:0004124
Synonyms: cysteine synthase activity, acting on O-acetyl-L-serine
Parent terms: is a transferase activity, transferring alkyl or aryl (other than methyl) groups
